pericyte cell migration
Rattus norvegicus, Gene Ontology annotations

The orderly movement of a pericyte cell from one site to another.

Identifier: GO:1905351
Parent terms: is a cell migration
Aspect: biological process
Evidence codes: ISO sequence orthology

Genes annotated directly (1):
- Ninj1 (ninjurin 1): involved in, ISO
